Organism: Macaca mulatta
Source: Gene Ontology annotations
Aspect: biological process
Evidence codes: IEA electronic annotation

Genes annotated directly (3):
- DOCK2 (dedicator of cytokinesis 2): involved in, IEA
- PYCARD (PYD and CARD domain containing): involved in, IEA
- SLAMF1 (signaling lymphocytic activation molecule family member 1): involved in, IEA

GO term: myeloid dendritic cell activation involved in immune response
The change in morphology and behavior of a myeloid dendritic cell resulting from exposure to a cytokine, chemokine, cellular ligand, or soluble factor, leading to the initiation or perpetuation of an immune response.
Identifier: GO:0002277
Parent terms: is a myeloid dendritic cell activation; is a myeloid cell activation involved in immune response
